Organism: Homo sapiens
Source: Harmonizome dataset GeneRIF Biological Term Annotations
Set type: biological term
Association: gene-biological term associations from literature-supported statements describing functions of genes
Measurement: association by literature curation

Genes (7):
ACSL3, PNPLA2, FAS, SLC27A2, ACOT7, SLC8A1, THEM5

Set: acylcoas
